# methemoglobinemia and ambiguous genitalia

Organism: Drosophila melanogaster
Source: Alliance of Genome Resources disease annotations
Evidence codes: IEA electronic annotation

A disorder of sexual development characterized by severely reduced 17,20-lyase activity of CYP17A1, sex steroid deficiency with no deficiency in glucocorticoid and mineralocorticoid reserves, absent or disturbed pubertal development, and mild to severe methemoglobinemia that has material basis in homozygous or compound heterozygous mutation in the CYB5A gene on chromosome 18q22.3.

Associated genes (1):
- Cyt-b5 (Cytochrome b5): implicated via orthology, IEA based on CYB5A (Hsa)

Identifier: DOID:0112316
Synonyms: CYB5A-related condition; METAG; methemoglobinemia due to deficiency of cytochrome B5; methemoglobinemia type IV; pure isolated 17,20-lyase deficiency
Parent terms: is a autosomal recessive disease; is a methemoglobinemia; is a disorder of sexual development
